Organism: Caenorhabditis elegans
Source: Gene Ontology annotations
Aspect: biological process
Evidence codes: IEA electronic annotation

Genes annotated directly (1):
- ints-1 (Integrator complex subunit 1 RPB2-binding domain-containing protein): involved in, IEA

GO term: U2 snRNA 3'-end processing
Any process involved in forming the mature 3' end of a U2 snRNA molecule.
Identifier: GO:0034474
Synonyms: U2 snRNA 3' end processing
Parent terms: is a snRNA 3'-end processing
